# melphalan

Organism: Homo sapiens
Source: DSigDB
Evidence: approved drug, ChEMBL activity

Targets (6):
- NR1H4 (nuclear receptor subfamily 1 group H member 4): Potency 39810.7 nM
- CYP3A4 (cytochrome P450 family 3 subfamily A member 4): Potency 3162.3 nM
- TP53 (tumor protein p53): Potency 39810.7 nM; Potency 25118.9 nM
- RORC (RAR related orphan receptor C): Potency 26603.2 nM
- NFE2L2 (NFE2 like bZIP transcription factor 2): Potency 54482.7 nM; Potency 42163.2 nM
- EHMT2 (euchromatic histone lysine methyltransferase 2): Potency 7943.3 nM
